Fam136a
Mus musculus, miEAA, miRTarBase mature

microRNAs (6):
- mmu-miR-367-3p
- mmu-miR-92a-3p
- mmu-miR-92b-3p
- mmu-miR-32-5p
- mmu-miR-25-3p
- mmu-miR-363-3p
